Compound: Snf-9007
Species: Homo sapiens
Database: DSigDB
Evidence: Therapeutic Target Database

Inhibitor (4):
- OPRD1 (opioid receptor delta 1)
- CCKBR (cholecystokinin B receptor)
- CCKAR (cholecystokinin A receptor)
- OPRM1 (opioid receptor mu 1)
